Organism: Rattus norvegicus
Source: singleCellBase
Tissue: Pituitary

Markers, PMID 31620083 (5):
Cga Chgb Resp18 Scg2 Uchl1

Cell type: Thyrotrophs, Pituitary
Papers: Cell Type- and Sex-DependentTranscriptome Profiles of RatAnterior Pituitary Cells
